Esophagus_Fukuda04_19genes
Homo sapiens, GeneSigDB

Table 3. Upregulated genes in radioresistant sublines in comparison to parent cell lines Representative functions of the genes as previously reported  accession number  gene name  and fold change of each radioresistant subline compared to their parent cell line are shown. Only the genes that showed more than two-fold change in at least three of the four radioresistant sublines are sorted by cDNA microarray data

Tissue: Esophagus
Study organism: Human
Platform: Custom cDNA Array
Source paper: PMID 15365572, Table31

Genes (18):
PDIA4, CYP1A1, BIRC2, ROR2, PLAU, GTPBP2, LCN2, FAAP20, TNFRSF10B, TRIM8, PTGS2, AARS1, SNRNP27, IL32, CARD18, SGK1, MGAT1, NT5E
